Organism: Homo sapiens
Source: Enrichr library Virus-Host PPI P-HIPSTer 2020
Set type: human proteins that interact, or are predicted to interact, with a virus or viral protein
Resource: http://phipster.org/

Genes (17):
- VARS1 (valyl-tRNA synthetase 1)
- YWHAE (tyrosine 3-monooxygenase/tryptophan 5-monooxygenase activation protein epsilon)
- EP300 (EP300 lysine acetyltransferase)
- EZR (ezrin)
- YWHAQ (tyrosine 3-monooxygenase/tryptophan 5-monooxygenase activation protein theta)
- GRB2 (growth factor receptor bound protein 2)
- TRIM28 (tripartite motif containing 28)
- TRIB3 (tribbles pseudokinase 3)
- YWHAG (tyrosine 3-monooxygenase/tryptophan 5-monooxygenase activation protein gamma)
- SRC (SRC proto-oncogene, non-receptor tyrosine kinase)
- TP53 (tumor protein p53)
- YWHAZ (tyrosine 3-monooxygenase/tryptophan 5-monooxygenase activation protein zeta)
- YWHAH (tyrosine 3-monooxygenase/tryptophan 5-monooxygenase activation protein eta)
- BRCA1 (BRCA1 DNA repair associated)
- BAG3 (BAG cochaperone 3)
- HSPA4 (heat shock protein family A (Hsp70) member 4)
- YWHAB (tyrosine 3-monooxygenase/tryptophan 5-monooxygenase activation protein beta)

Gene list: Variola virus DNA topoisomerase type I (gene: I6R)
